DNA/RNA hybrid binding
Macaca mulatta, Gene Ontology annotations

Binding to a RNA/DNA hybrid.

Identifier: GO:0071667
Synonyms: RNA/DNA hybrid binding
Parent terms: is a nucleic acid binding
Aspect: molecular function
Evidence codes: IEA electronic annotation

Genes annotated directly: enables, IEA (5):
POLR1A, POLR1B, POLR3A, POLR3B, PRIM2
